Harding ataxia
Homo sapiens, Enrichr library Rare Diseases GeneRIF ARCHS4 Predictions

Set type: genes associated with a disease
Resource: https://www.ncbi.nlm.nih.gov/gene/about-generif

Genes (200):
ACIN1, ADAR, AHNAK, AKNA, ANAPC2, ANKRD52, AP3D1, APH1A, ARHGEF1, ARHGEF18, ARHGEF2, ASXL1, ATP8B2, ATXN2L, ATXN7L3, AXIN1, BAG6, BCL9L, BLTP2, CABIN1, CAD, CAPN15, CARM1, CCAR2, CCDC71,
CCDC88C, CDC25B, CENPB, CHD3, CHPF2, CIC, CLUH, CMTR1, CNOT1, CNOT3, CPSF1, CPSF7, CSK, CSNK1G2, CUL9, CYTH1, DCAF15, DDX17, DDX54, DENND4B, DHX37, DHX38, DIAPH1, DIDO1, DNM2,
DOCK2, EEF1D, EEF2, EIF3B, EIF4G1, EML3, ERF, ERGIC1, ESYT1, ETS1, FAM120A, FAM53B, FBRS, FBXL19, FLII, FLNA, GAK, GANAB, GATAD2A, GCN1, GNB2, GRK2, GRK6, GTF3C1, GVINP1,
HCFC1, HDAC7, HIRA, HNRNPL, HNRNPUL1, HTT, HUWE1, IGF2R, IKZF1, ILF3, INCENP, INO80E, INPPL1, INTS1, IRAK1, ISY1-RAB43, KDM2A, KDM3B, KDM5C, KHNYN, KHSRP, KLF13, KMT2B, LDB1, LENG8,
LMNB1, LMNB2, MAML1, MAZ, MCM3AP, MINK1, MLLT6, MOGS, MTA1, MTA2, MYBBP1A, MYH9, MYO9B, NACC1, NBEAL2, NDOR1, NELFB, NEURL4, NLRC5, NOP9, NSD1, NUMA1, NUP210, PACS1, PBX2,
PCNX3, PFKL, PHRF1, PIEZO1, PKD1P1, PKN1, PLCG1, POLR2A, POM121, PPP1R9B, PPP6R1, PREX1, PRKCSH, PRPF19, PRPF8, PRR12, PRRC2A, PRRC2B, PTBP1, PTPA, RAB35, RAI1, RAVER1, REXO1, RNF213,
RNF40, RP11-958N24.1, SART1, SBF1, SCAF1, SCRIB, SEC16A, SENP3, SEPTIN9, SF1, SLC4A2, SMARCD2, SMCR8, SMG1, SMG5, SNRNP200, SNRNP70, SP1, SRCAP, SRRM2, SRRT, STRN4, SUN2, SUPT6H, SYMPK,
TAOK2, TATDN2, TBC1D9B, TCF20, TCF3, TEP1, TLN1, TMEM250, TMEM259, TRAF7, TRAPPC10, TRIM28, TRIP12, TRRAP, TYK2, U2AF2, UBA1, UBR4, UBTF, UPF1, USP19, WDR81, XAB2, ZC3H7B, ZNF592
